S-Box – Methionine iModulon
Bacillus subtilis 168, iModulonDB, dataset nicolas

Regulator: S-box
Function: Methionine salvage and biosynthesis
Category: Amino Acids
Overlap with the known regulon: precision 84%, recall 52%
Method: independent component analysis of an RNA expression compendium
Expression variance explained: 1.43%

Member genes:
- yitJ (BSU_11010): bifunctional homocysteine S-methyltransferase/5,10-methylenetetrahydrofolate reductase [Amino acid transport and metabolism]
- BSU_misc_RNA_12 (BSU__misc_RNA_12)
- BSU_misc_RNA_15 (BSU__misc_RNA_15)
- metI (BSU_11870): O-succinylhomoserine lyase (L-cysteine, H2S, methanethiol, elimination) [Amino acid transport and metabolism]
- metC (BSU_11880): cystathionine beta-lyase
- S428 (new_1260806_1262335): 3'UTR of metC
- guaD (BSU_13170): guanine deaminase [Nucleotide transport and metabolism]
- S469 (new_1383187_1383294_c): intergenic region
- metE (BSU_13180): methionine synthase [Amino acid transport and metabolism]
- S470 (new_1385609_1385671_c): 5'UTR of metE
- mtnW (BSU_13590): 2,3-diketo-5-methylthiopentyl-1-phosphate enolase [Carbohydrate transport and metabolism]
- mtnX (BSU_13600): 2-hydroxy-3-keto-5-methylthiopentenyl-1-phosphate phosphatase [Amino acid transport and metabolism]
- mtnB (BSU_13610): methylthioribulose-1-phosphate dehydratase [Amino acid transport and metabolism]
- mtnD (BSU_13620): 1,2,-dihydroxy-3-keto-5-methylthiopentene dioxygenase [Function unknown]
- yoaB (BSU_18540): 2-oxoglutarate permease (proton symporter) [Amino acid transport and metabolism]
- S688 (new_2022468_2022560_c): intergenic region
- yoaC (BSU_18550): unknown [Carbohydrate transport and metabolism]
- yoaD (BSU_18560): unknown [Amino acid transport and metabolism]
- S689 (new_2025088_2025159_c): intergenic region
- BSU_misc_RNA_31 (BSU__misc_RNA_31)
- pftA (BSU_28910): pyruvate transporter [Function unknown]
- metN (BSU_32750): methionine [SW|ABC transporter ](ATP-binding protein) [Inorganic ion transport and metabolism]
- yxjH (BSU_38950): putative methionine synthase [Amino acid transport and metabolism]
- S1499 (new_3999273_3999349): intergenic region
- yxjG (BSU_38960): putative methionine synthase
